HumanCyc Pathways
Organism: Homo sapiens
Source: Harmonizome
Sets of proteins participating in pathways from HumanCyc

## glycine betaine degradation
The chemical reactions and pathways resulting in the breakdown of glycine betaine, N-trimethylglycine. (Gene Ontology, GO_0031457)
Genes: BHMT, DMGDH, SARDH, SHMT1, SHMT2

## anandamide degradation
Genes: FAAH, FAAH2

## retinoate biosynthesis II
Genes: RBP1, RBP4, RBP5, XDH

## PRPP biosynthesis
Genes: PRPS1, PRPS1L1, PRPS2

## D-myo-inositol (3,4,5,6)-tetrakisphosphate biosynthesis
Genes: IPMK, ITPK1

## thyroid hormone metabolism I (via deiodination)
Genes: DIO1, DIO2, DIO3

## dolichol and dolichyl phosphate biosynthesis
Genes: DHDDS, DOLK, SRD5A3

## GDP-mannose biosynthesis
The chemical reactions and pathways resulting in the formation of GDP-mannose, a substance composed of mannose in glycosidic linkage with guanosine diphosphate. (Gene Ontology, GO_0009298)
Genes: GMPPA, GMPPB, GPI, MPI, PMM1, PMM2

## ascorbate recycling (cytosolic)
Genes: GLRX, GSTO1

## methylglyoxal degradation I
Genes: GLO1, HAGH, LDHD

## formaldehyde oxidation
Genes: ADH5, ESD

## aspirin triggered resolvin D biosynthesis
Genes: ALOX5, PTGS2

## methylthiopropionate biosynthesis
Genes: ADI1

## 1,25-dihydroxyvitamin D3 biosynthesis
Genes: CYP27B1, CYP2R1, POR

## allopregnanolone biosynthesis
Genes: AKR1C1, AKR1C2, AKR1C3, AKR1C4, SRD5A1, SRD5A2

## ornithine de novo biosynthesis
Genes: ALDH18A1, GLUD1, GLUD2, OAT

## folate polyglutamylation
Genes: FPGS, MTHFD1, MTHFD1L, SHMT1, SHMT2

## thyroid hormone metabolism II (via conjugation and/or degradation)
Genes: DIO1, DIO2, SULT1A1, SULT1A2, UGT1A8, UGT2B11

## fructose 2,6-bisphosphate synthesis/dephosphorylation
Genes: PFKFB1, PFKFB2, PFKFB3, PFKFB4, TIGAR

## tryptophan degradation X (mammalian, via tryptamine)
Genes: AKR1A1, ALDH3A2, DDC, MAOB

